Organism: Danio rerio
Source: Gene Ontology annotations
Aspect: molecular function
Evidence codes: IBA biological aspect of ancestor

Genes annotated directly (1):
- xpc (xeroderma pigmentosum, complementation group C): enables, IBA

Further genes annotated to more specific terms (10):
- pms1 (PMS1 homolog 1, mismatch repair system component)
- rad51d (RAD51 paralog D)
- rad51 (RAD51 recombinase)
- xrcc2 (X-ray repair complementing 2)
- msh4 (mutS homolog 4)
- msh5 (mutS homolog 5)
- mlh1 (mutL homolog 1, colon cancer, nonpolyposis type 2 (E. coli))
- mlh3 (mutL homolog 3 (E. coli))
- msh3 (mutS homolog 3 (E. coli))
- pms2 (PMS1 homolog 2, mismatch repair system component)

GO term: DNA damage sensor activity
A molecule that recognises toxic DNA structures, for example, double-strand breaks or collapsed replication forks, and initiates a signaling response.
Identifier: GO:0140612
Synonyms: DNA damage sensing activity
Parent terms: is a molecular sensor activity
Child terms with annotated genes: ATP-dependent DNA damage sensor activity (10)
